GO term: positive regulation of epithelial cell proliferation involved in wound healing
Species: Rattus norvegicus
Database: Gene Ontology annotations
Description: Any process that activates or increases the rate or extent of epithelial cell proliferation, contributing to the restoration of integrity to a damaged tissue following an injury.
Identifier: GO:0060054
Parent terms: is a positive regulation of epithelial cell proliferation; part of wound healing
Aspect: biological process
Evidence codes: IBA biological aspect of ancestor; IEA electronic annotation; ISO sequence orthology

Genes annotated directly (9):
- Eppk1 (epiplakin 1): involved in, ISO
- Fzd7 (frizzled class receptor 7): involved in, IEA; ISO
- Odam (odontogenic, ameloblast associated): involved in, IBA; ISO
- Jaml (junction adhesion molecule like): involved in, ISO
- Wnt7a (Wnt family member 7A): involved in, IEA; ISO
- B4galt1 (beta-1,4-galactosyltransferase 1): acts upstream of or within, ISO
- Lrg1 (leucine-rich alpha-2-glycoprotein 1): acts upstream of, ISO
- Mmp12 (matrix metallopeptidase 12): involved in, ISO
- Cldn1 (claudin 1): involved in, IEA; ISO
